Set: age-related macular degeneration
Species: Homo sapiens
Database: Harmonizome dataset GAD Gene-Disease Associations
Description: A degeneration of macula and posterior pole that is characterized by a loss of vision in the center of the visual field (the macula) resulting from damage to the retina and resulting in blurring of the sharp central vision. (Human Disease Ontology, DOID_10871)
Set type: disease
Association: gene-disease associations curated from genetic association studies
Measurement: genetic association by data aggregation from genome-wide association and other genetic association studies

Genes (8):
- C5 (complement C5)
- ERCC6 (ERCC excision repair 6, chromatin remodeling factor)
- HTRA1 (HtrA serine peptidase 1)
- ARMS2 (age-related maculopathy susceptibility 2)
- C2 (complement C2)
- APOE (apolipoprotein E)
- CFB (complement factor B)
- CFH (complement factor H)
